# synaptic signaling via neuropeptide

Organism: Rattus norvegicus
Source: Gene Ontology annotations
Aspect: biological process
Evidence codes: EXP inferred from experiment; IBA biological aspect of ancestor; IDA direct assay; IEA electronic annotation; IMP mutant phenotype; ISO sequence orthology

Cell-cell signaling to or from a synapse, mediated by a peptide.

Genes annotated directly (8):
- Cck (cholecystokinin): involved in, EXP (occurs in GABA-ergic synapse; occurs in amygdala) PMID:18088282; IDA (occurs in GABA-ergic synapse; occurs in amygdala) PMID:18088282
- Grm1 (glutamate metabotropic receptor 1): involved in, ISO
- Lrrc15 (leucine rich repeat containing 15): involved in, ISO
- Nppa (natriuretic peptide A): involved in, EXP (occurs in glycinergic synapse; occurs in spinal cord) PMID:24060848; IDA (occurs in glycinergic synapse; occurs in spinal cord) PMID:24060848; IMP (occurs in glycinergic synapse; occurs in spinal cord) PMID:24060848
- Npy1r (neuropeptide Y receptor Y1): involved in, EXP (occurs in glutamatergic synapse; occurs in hippocampal formation) PMID:11677256; IDA (occurs in glutamatergic synapse; occurs in hippocampal formation) PMID:11677256
- Npy2r (neuropeptide Y receptor Y2): involved in, EXP (occurs in glutamatergic synapse; occurs in hippocampal formation) PMID:11677256; IDA (occurs in glutamatergic synapse; occurs in hippocampal formation) PMID:11677256
- Penk (proenkephalin): involved in, EXP (occurs in hypothalamus) PMID:355888; IMP (occurs in hypothalamus) PMID:355888
- Vgf (VGF nerve growth factor inducible): involved in, EXP (occurs in glutamatergic synapse; occurs in hippocampal formation) PMID:14645472; IDA (occurs in glutamatergic synapse; occurs in hippocampal formation) PMID:14645472; IBA

Genes annotated directly: involved in, IEA; ISO (4):
Grid1 Grid2 Npy5r Npy

Identifier: GO:0099538
Parent terms: is a synaptic signaling
